Organism: Mus musculus
Source: miEAA, miRTarBase mature

microRNAs (2):
- mmu-miR-15a-5p
- mmu-miR-124-3p

microRNA set: 1700037H04Rik
